Organism: Homo sapiens
Source: miEAA, miRTarBase mature

microRNAs (127):
- hsa-miR-1202
- hsa-miR-124-3p
- hsa-miR-1267
- hsa-miR-128-3p
- hsa-miR-129-5p
- hsa-miR-1343-3p
- hsa-miR-188-5p
- hsa-miR-190a-3p
- hsa-miR-1914-3p
- hsa-miR-1972
- hsa-miR-216a-3p
- hsa-miR-23b-3p
- hsa-miR-27a-3p
- hsa-miR-27b-3p
- hsa-miR-29a-3p
- hsa-miR-29b-3p
- hsa-miR-29c-3p
- hsa-miR-302a-5p
- hsa-miR-302c-5p
- hsa-miR-30a-3p
- hsa-miR-30d-3p
- hsa-miR-30e-3p
- hsa-miR-3117-5p
- hsa-miR-3148
- hsa-miR-3194-3p
- hsa-miR-320a-3p
- hsa-miR-33a-3p
- hsa-miR-33a-5p
- hsa-miR-33b-5p
- hsa-miR-3529-5p
- hsa-miR-3663-3p
- hsa-miR-367-5p
- hsa-miR-3672
- hsa-miR-3680-3p
- hsa-miR-3681-3p
- hsa-miR-3714
- hsa-miR-374a-5p
- hsa-miR-374b-5p
- hsa-miR-376a-2-5p
- hsa-miR-376a-3p
- hsa-miR-376a-5p
- hsa-miR-377-5p
- hsa-miR-379-5p
- hsa-miR-380-5p
- hsa-miR-3910
- hsa-miR-3936
- hsa-miR-3942-3p
- hsa-miR-3972
- hsa-miR-3978
- hsa-miR-425-5p
- hsa-miR-4294
- hsa-miR-4307
- hsa-miR-431-5p
- hsa-miR-4324
- hsa-miR-4423-5p
- hsa-miR-4438
- hsa-miR-4451
- hsa-miR-4503
- hsa-miR-4650-3p
- hsa-miR-4719
- hsa-miR-4733-5p
- hsa-miR-4755-3p
- hsa-miR-484
- hsa-miR-488-3p
- hsa-miR-5002-5p
- hsa-miR-5003-3p
- hsa-miR-5006-5p
- hsa-miR-5011-5p
- hsa-miR-506-3p
- hsa-miR-506-5p
- hsa-miR-5100
- hsa-miR-513a-5p
- hsa-miR-5194
- hsa-miR-548a-3p
- hsa-miR-548ae-3p
- hsa-miR-548ah-3p
- hsa-miR-548aj-3p
- hsa-miR-548am-3p
- hsa-miR-548aq-3p
- hsa-miR-548ar-3p
- hsa-miR-548az-3p
- hsa-miR-548e-3p
- hsa-miR-548f-3p
- hsa-miR-548j-3p
- hsa-miR-548m
- hsa-miR-548x-3p
- hsa-miR-552-5p
- hsa-miR-5582-3p
- hsa-miR-5582-5p
- hsa-miR-563
- hsa-miR-5681a
- hsa-miR-5691
- hsa-miR-576-5p
- hsa-miR-605-5p
- hsa-miR-6074
- hsa-miR-6086
- hsa-miR-6124
- hsa-miR-615-3p
- hsa-miR-6501-5p
- hsa-miR-6504-3p
- hsa-miR-655-5p
- hsa-miR-656-3p
- hsa-miR-6730-5p
- hsa-miR-6738-5p
- hsa-miR-6742-3p
- hsa-miR-6761-5p
- hsa-miR-6783-3p
- hsa-miR-6792-5p
- hsa-miR-6805-3p
- hsa-miR-6814-5p
- hsa-miR-6815-3p
- hsa-miR-6852-5p
- hsa-miR-6864-3p
- hsa-miR-6866-3p
- hsa-miR-7109-3p
- hsa-miR-7151-3p
- hsa-miR-7154-5p
- hsa-miR-7162-3p
- hsa-miR-744-3p
- hsa-miR-7850-5p
- hsa-miR-8055
- hsa-miR-8060
- hsa-miR-890
- hsa-miR-892c-5p
- hsa-miR-924
- hsa-miR-936
- hsa-miR-939-3p

microRNA set: SLC16A1
